microRNA set: sodium channel regulator activity
Species: Homo sapiens
Database: miEAA, miRPathDB GO Molecular function mature

microRNAs (3):
hsa-miR-21-5p, hsa-miR-4710, hsa-miR-7855-5p
